# myosin II filament (GO:0097513)

Organism: Mus musculus
Source: miEAA, GO Annotations indirect mature

microRNAs (12):
- mmu-miR-223-3p
- mmu-miR-19b-3p
- mmu-miR-674-5p
- mmu-miR-24-3p
- mmu-miR-668-3p
- mmu-miR-141-3p
- mmu-miR-301b-3p
- mmu-miR-3473d
- mmu-miR-30e-5p
- mmu-miR-340-5p
- mmu-miR-200a-3p
- mmu-miR-124-3p
